arrhythmogenic right ventricular dysplasia, familial, 14
Homo sapiens, GenCC gene-disease validity submissions

Identifier: MONDO:0030062

Genes (1):
- CDH2 (cadherin 2): moderate (autosomal dominant, Ambry Genetics); limited (autosomal dominant, Ambry Genetics); strong (autosomal dominant, Labcorp Genetics (formerly Invitae)) PMID:28280076 PMID:28326674
